Organism: Homo sapiens
Source: miEAA, GO Annotations indirect mature

microRNAs (122):
- hsa-let-7c-5p
- hsa-miR-122-5p
- hsa-miR-124-3p
- hsa-miR-1249-5p
- hsa-miR-126-3p
- hsa-miR-128-3p
- hsa-miR-1287-5p
- hsa-miR-129-5p
- hsa-miR-1301-3p
- hsa-miR-1304-5p
- hsa-miR-1306-5p
- hsa-miR-132-3p
- hsa-miR-133b
- hsa-miR-134-5p
- hsa-miR-138-5p
- hsa-miR-139-3p
- hsa-miR-142-5p
- hsa-miR-149-3p
- hsa-miR-155-3p
- hsa-miR-155-5p
- hsa-miR-16-5p
- hsa-miR-17-3p
- hsa-miR-181a-5p
- hsa-miR-181b-5p
- hsa-miR-181c-5p
- hsa-miR-1827
- hsa-miR-1908-5p
- hsa-miR-192-5p
- hsa-miR-193b-3p
- hsa-miR-199a-5p
- hsa-miR-199b-5p
- hsa-miR-200c-3p
- hsa-miR-204-5p
- hsa-miR-215-5p
- hsa-miR-216a-5p
- hsa-miR-217-5p
- hsa-miR-22-3p
- hsa-miR-221-3p
- hsa-miR-224-5p
- hsa-miR-23b-3p
- hsa-miR-26b-5p
- hsa-miR-29c-3p
- hsa-miR-30a-5p
- hsa-miR-30c-5p
- hsa-miR-3123
- hsa-miR-3135b
- hsa-miR-3148
- hsa-miR-3150b-3p
- hsa-miR-3154
- hsa-miR-3173-3p
- hsa-miR-3175
- hsa-miR-320a-3p
- hsa-miR-324-5p
- hsa-miR-331-3p
- hsa-miR-34a-3p
- hsa-miR-34a-5p
- hsa-miR-3605-3p
- hsa-miR-3613-3p
- hsa-miR-3688-5p
- hsa-miR-3691-3p
- hsa-miR-373-3p
- hsa-miR-378a-3p
- hsa-miR-3915
- hsa-miR-3919
- hsa-miR-3928-3p
- hsa-miR-3937
- hsa-miR-423-5p
- hsa-miR-4272
- hsa-miR-4328
- hsa-miR-4434
- hsa-miR-4470
- hsa-miR-4474-5p
- hsa-miR-449a
- hsa-miR-449b-5p
- hsa-miR-4516
- hsa-miR-4533
- hsa-miR-4651
- hsa-miR-4668-5p
- hsa-miR-4698
- hsa-miR-4723-5p
- hsa-miR-4728-5p
- hsa-miR-4747-5p
- hsa-miR-4778-3p
- hsa-miR-4784
- hsa-miR-4786-3p
- hsa-miR-483-5p
- hsa-miR-506-3p
- hsa-miR-5196-5p
- hsa-miR-520c-3p
- hsa-miR-543
- hsa-miR-548at-5p
- hsa-miR-548e-5p
- hsa-miR-5582-5p
- hsa-miR-5681b
- hsa-miR-5698
- hsa-miR-5703
- hsa-miR-608
- hsa-miR-6124
- hsa-miR-615-3p
- hsa-miR-663a
- hsa-miR-6770-5p
- hsa-miR-6785-5p
- hsa-miR-6787-5p
- hsa-miR-6795-5p
- hsa-miR-6797-5p
- hsa-miR-6825-5p
- hsa-miR-6870-5p
- hsa-miR-6875-3p
- hsa-miR-6883-5p
- hsa-miR-6887-5p
- hsa-miR-6891-5p
- hsa-miR-7111-5p
- hsa-miR-7160-3p
- hsa-miR-765
- hsa-miR-769-5p
- hsa-miR-7843-3p
- hsa-miR-8063
- hsa-miR-875-3p
- hsa-miR-877-3p
- hsa-miR-9-5p
- hsa-miR-92a-3p
- hsa-miR-9500

microRNA set: keratin filament binding (GO:1990254)
